GO term: icosatetraenoic acid binding
Species: Rattus norvegicus
Database: Gene Ontology annotations
Description: Binding to icosatetraenoic acid, any straight-chain fatty acid with twenty carbon atoms and four double bonds per molecule.
Identifier: GO:0050543
Synonyms: eicosatetraenoic acid binding
Parent terms: is a long-chain fatty acid binding
Child terms with annotated genes: arachidonate binding (10)
Aspect: molecular function
Evidence codes: IPI physical interaction

Genes annotated directly (1):
- Fabp3 (fatty acid binding protein 3): enables, IPI with HETE PMID:11170430

Further genes annotated to more specific terms (10):
Alox5ap, Cyp4a2, Cyp4a2l1, Cyp4f1, Gpr31, Hnf4a, Pparg, Snca, Stx3, Tmem175
